Organism: Homo sapiens
Source: Harmonizome dataset COMPARTMENTS Text-mining Protein Localization Evidence Scores
Set type: cellular component
Association: protein-cellular component associations from automated text-mining of biomedical literature
Measurement: association by text-mining

Genes (159):
SLC1A2 ACHE SLC6A4 SLC1A3 SLC6A1 SLC1A6 BCHE SLC1A7 SLC6A3 SLC6A2 EGFLAM TAP1 SLC38A7 SLC1A1 LAMB2 ATP1A2 SLC29A4 COMT NPS GPS1 GLUD2 NT5E SLC18A2 CBLN1 MUSK
SLC38A5 GRIA1 SLC18A1 AGRN NXPH1 ARHGEF11 PRSS12 MAOB CACNA1A CADM1 COLQ MAOA ERC2 TRHDE GRM2 KANK2 AKR7A2 PRCP BSN SLC22A13 CHAT ABAT NLGN1 ENTPD3 GABBR1
ASIC1 NXN ALDH5A1 GLUL GRM4 COL13A1 MARCHF7 PCLO CBLN3 SLC39A5 DAG1 TRH HTR3A PREP HTR1A GAD2 GRM1 NLGN2 CDH2 P2RX2 KCNH6 STX1A DNPEP SYN1 CLSTN1
VAMP2 SLC32A1 PGPEP1 TH GRM7 PRNP BDNF TNR GRM5 GRIA2 SLC6A17 TAAR1 INPP1 SLC38A4 AVPR1B GPER1 SLC6A11 RIMS1 SLC6A5 SYP SLC17A7 GRIA4 SGK1 EHD4 NPEPPS
CDH11 GAD1 RELN SLC47A1 GAMT ENTPD8 NPY SLC1A5 KCNAB1 P2RX1 SLC39A8 SLC5A1 KIRREL2 CHRNA4 CADM3 NOVA2 DOK7 RAPSN SLC22A3 SHANK3 UTRN DNAH8 SCAMP2 SCN1A CNOT2
SLC17A6 PVALB SPSB1 MME TAC1 DRD1 SEC24C CHRNA1 CHRNE GRIN2A NSF EHD2 HDC GRM8 SIM1 HTR2A SDC2 SEC24D MAGI2 MMD CACNA1H SYT1 DDN CORT SPTBN2
ASIC2 DMD GDF5 RFXANK NRXN1 ZNF79 ICAM5 GOPC CNR1

Set: synaptic cleft
The narrow gap that separates the presynaptic and postsynaptic membranes, into which neurotransmitter is released. (Gene Ontology, GO_0043083)
